Disease: childhood-onset asthma
Species: Homo sapiens
Database: Rat Genome Database disease ontology annotations
Description: A chronic asthma that is characterized by first presentation in early childhood.
Identifier: DOID:0080815
Synonyms: childhood asthma
Parent terms: is a chronic asthma
Evidence codes: IAGP association of genotype and phenotype; IDA direct assay; IEP expression pattern; IGI genetic interaction

Genes annotated directly (28):
- ADRB2 (adrenoceptor beta 2): IAGP PMID:25233048
- CTNNA3 (catenin alpha 3): exacerbates, IAGP PMID:26073756
- CYP27B1 (cytochrome P450 family 27 subfamily B member 1): IAGP PMID:28590769
- DENND1B (DENN domain containing 1B): IAGP PMID:20032318; IAGP PMID:28668455
- EDN1 (endothelin 1): IEP PMID:23448392
- FLG (filaggrin): susceptibility, IAGP PMID:21219289
- GC (GC vitamin D binding protein): IEP PMID:27026514
- GLCCI1 (glucocorticoid induced 1): treatment, IAGP PMID:33208131
- GSDMB (gasdermin B): IAGP PMID:20032010; IAGP PMID:26886240; IAGP PMID:34919286 | susceptibility, IAGP PMID:19133921
- HLX (H2.0 like homeobox): disease progression, IDA PMID:26691723 | susceptibility, IAGP PMID:19038437; IGI PMID:19362357
- IKZF3 (IKAROS family zinc finger 3): IAGP PMID:34919286
- IL17A (interleukin 17A): IAGP PMID:24393079
- IL17F (interleukin 17F): IAGP PMID:24393079
- NFKBIA (NFKB inhibitor alpha): exacerbates, IAGP PMID:23487427
- NPSR1 (neuropeptide S receptor 1): IGI PMID:23565190
- ORMDL3 (ORMDL sphingolipid biosynthesis regulator 3): IAGP PMID:20032010; IAGP PMID:34919286 | susceptibility, IAGP PMID:19133921; IAGP PMID:25256354
- PHF11 (PHD finger protein 11): susceptibility, IAGP PMID:17702965
- PPIA (peptidylprolyl isomerase A): IEP PMID:23448392
- RCBTB1 (RCC1 and BTB domain containing protein 1): IGI PMID:20717939
- RORA (RAR related orphan receptor A): IAGP PMID:30539779 | susceptibility, IAGP PMID:23565190; IAGP PMID:29282706
- SEMA3D (semaphorin 3D): exacerbates, IAGP PMID:26073756
- SPINK5 (serine peptidase inhibitor Kazal type 5): IAGP PMID:24831437; IAGP PMID:25233048
- STIP1 (stress induced phosphoprotein 1): susceptibility, IAGP PMID:33208131
- TBX21 (T-box transcription factor 21): severity, IAGP PMID:25056814 | susceptibility, IAGP PMID:19362357; IGI PMID:19362357 | treatment, IAGP PMID:15604153
- TIMD4 (T cell immunoglobulin and mucin domain containing 4): IAGP PMID:22357470
- TRPA1 (transient receptor potential cation channel subfamily A member 1): IAGP PMID:27779810
- VDR (vitamin D receptor): IEP PMID:27026514
- ZPBP2 (zona pellucida binding protein 2): IAGP PMID:23622005

Shown not to apply (2):
- FLG : no association, IAGP PMID:18073125
- ZPBP2 : no association, IAGP PMID:23622005
